Organism: Homo sapiens
Source: CellMarker 2.0
Tissue: Liver
Condition: Colorectal Cancer

Marker genes (3):
- MSLN (mesothelin): experiment (PMID 33905375)
- Up3kb: experiment (PMID 33905375)
- UPK1B (uroplakin 1B): experiment (PMID 33905375)

Cell type: Mesothelial cell, Liver, Colorectal Cancer
Cell Ontology: CL:0000077
Papers: Tumor restriction by type I collagen opposes tumor-promoting effects of cancer-associated fibroblasts. The Journal of clinical investigation 2021 (PMID 33905375)
